# calcium ion import

Organism: Homo sapiens
Source: Harmonizome dataset GO Biological Process Annotations 2023
Set type: biological process
Association: gene-biological process associations from curated gene annotations
Measurement: association by literature curation

The directed movement of calcium ions into a cell or organelle. (Gene Ontology, GO_0070509)

Genes (13):
ATP2A1, CACNA1D, CACNA1G, CACNA1H, CACNB2, CASR, MCUR1, MICU1, SLC24A2, SLC24A5, SLC8A1, TRPC4, TRPV4

Link: http://amigo.geneontology.org/amigo/term/GO_0070509
